microRNA set: aryl hydrocarbon receptor complex (GO:0034751)
Species: Rattus norvegicus
Database: miEAA, GO Annotations indirect mature

microRNAs (1):
- rno-miR-107-3p
